# VSX2 (visual system homeobox 2)

Organism: Homo sapiens
Source: ChEA3 tissue library, pancreas
Content: genes co-expressed with the factor in samples of this tissue

Co-expressed genes (300):
DNAJB8, MAPK9, TCP10L3, DMRTB1, SLC7A15P, REXO1L6P, DNM1P51, RP11-536C10.21, CICP20, ROCK1P1, RP11-548K12.5, SLC22A12, GJA8, NPAP1P4, CHAT, SERPINA13P, REXO1L1P, SPATA31E1, LRTM2, DNM1P34, PRNT, AC127383.1, CYP11B2, RP13-580B18.2, SPATA31E2P,
MED15P7, ADAM6, SIGLEC21P, USP17L23, RP11-554D14.1, USP17L2, DUX4L45, SPATA31A3, CKBP1, ERVW-1, AL023806.1, SPATA31B1P, RP11-395L14.13, OR2T3, GAPDHP53, ZC3H11D, RP11-583F24.3, NTRK3, OR2W5, PCSK5, CETN1, CCDC125, CYB5R4, NEGR1, RP11-775L16.1,
KIAA2012, FKRP, RP11-12A20.6, APOL4, NUP210P1, OR11A1, TBC1D28, RP11-726G1.1, STK33, KYNU, TUBB8, CDH8, S1PR3, SPPL2C, MED15P1, CT476828.20, CHP2, AKR1B15, CABP2, B4GALNT2, SUCLG2P4, SLC14A2, RP11-536C10.14, RP11-285M22.2, PPIP5K2,
SPATA31D5P, RAX, FGF13, MED9, ZNF562, ZNF670-ZNF695, AC009299.4, WDR31, RP11-10O17.1, TTC34, KCNV1, DLGAP2, TUBB8P5, FAM27E3, OR2T5, RP11-432M8.5, RP11-402K9.1, GADL1, AC008132.13, CT476828.21, CT476828.5, RP11-452D2.2, KIN, PATE2, PCDHA4,
TTC7B, CAPS2, TOGARAM2, RGR, PRR30, RP5-1000K24.2, ANTXRL, OPN1LW, KLRD1, BX004987.1, UTS2B, PHKG1P2, FOXD4L5, AC105342.1, TBC1D29P, AC008072.1, LELP1, MROH4P, CECR7, CYB5R5, ABCD1P2, ALG11, PLCG2, DNAH11, MCF2L2,
TPH2, LINC00680, SHC4, SIGLEC29P, KCNB1, SMAD2, ZNF646P1, IGFL4, DUX4L34, USP6, FKBP4P8, KLF8, ACSM2A, LMAN1L, HTRA4, AE000660.4, FCGR2A, GALR1, MGAT4C, CFAP92, KRT76, SLCO1A2, TLR12P, OR2W4P, UBQLN3,
SHISA9, GRIN2B, TEX9, HLA-L, CCDC144NL, SMG1P7, PATE4, ZNF519, OR7E94P, DUX4L33, SLC29A4P2, POU2AF1, TBC1D3P5, KLHL33, RP5-1063M23.3, ANKRD20A19P, PPP1R26P3, OR4D6, ABCC11, MOXD2P, LECT2, LRIT1, RP11-169L17.3, ZIC4, ZAN,
SLC22A25, MYORG, HTR3D, CPN2, SLC6A6P1, KCNA1, GOLGA8R, DRC11L, SFTPB, BPIFA3, ZNF200, PCARE, OR5BD1P, NOS2P3, PRB4, BPIFB4, HNRNPA1P54, RP11-598O8.1, DYNAP, WDR89, C4BPB, OTOG, CLUHP11, AZGP1P1, WTIP,
RP11-822E23.6, RP11-232A1.2, KATNAL2, EPS15P1, ZNF788P, LINC02898, FAM90A2P, GOLGA8F, RP11-546B8.6, FEM1A, RP11-124L9.2, OLA1P3, CICP11, RP11-104C4.2, DUX4L26, ANKLE1, CMSS1, RP11-794P6.2, RILPL2, PLA2G2F, CICP8, CSKMT, COL20A1, CSPG4P12, PDE12,
LILRB5, RP11-114H7.2, RP11-19P22.7, DMRTC2, INO80C, SHANK1, RP11-9J18.1, FTO, CYP4A11, ADH4, SLC2A5, ABCA9, BIN2P2, ALOX15P2, FAM169BP, LPA, WDPCP, MTND2P20, RP11-766F14.2, ZNF470, MTCO1P9, MTO1, TEKTL1, RP11-823P9.3, PRAMEF30P,
KCNT1, KIR3DL3, EFCAB12, MTRFR, HELB, CTCFL, C12orf60, CLN5, RP11-74K11.1, GTF2IP13, PARP15, MS4A4E, NOBOX, GRAMD4P2, CFAP69, KIR3DX1, GSX1, SLC22A20P, SPATA31D4, RP11-989E6.11, HERC2P4, ARL10, ACSM5P1, RP11-505K1.1, RP11-455G16.1,
KLK3, SRRM4, FAM166AP6, ZKSCAN3, FEM1AP3, C2CD3, LRRTM4, C4orf50, SLC27A5, MPP4, CLUHP5, KRT71, PRDM7, USP17L7, KLF18, RDH16, UROC1, TOR1AIP2, OR9G2P, SLC6A10P, SULT1C5P, POM121L3P, ARGFXP1, C16orf96, RP11-74M13.4
